microRNA set: GCCUGCU
Species: Sus scrofa
Database: miEAA, miRBase Seed family mature

microRNAs (1):
- ssc-miR-1271-3p
